Phenotype: abdominal tracheal pit 7
Species: Drosophila melanogaster
Database: FlyBase phenotype annotations (phenotypic class, or the anatomical structure affected)
Description: Tracheal pit of the seventh abdominal segment of the embryo.
Identifier: FBbt:00000208
Synonyms: tracheal pit 9
Parent terms: is a abdominal tracheal primordium 7; is a abdominal tracheal pit

Genes whose perturbation gives this phenotype (1):
- hh (hedgehog): hh<8> PMID:11290298
